Organism: Canis lupus familiaris
Source: Gene Ontology annotations
Aspect: biological process
Evidence codes: IEA electronic annotation; ISS sequence or structural similarity

Genes annotated directly (2):
- PRSS37 (serine protease 37): involved in, IEA
- CLN3 (CLN3 lysosomal/endosomal transmembrane protein, battenin): involved in, IEA; ISS

Further genes annotated to more specific terms (21):
LRRK2 ACP4 ANXA2 CCBE1 GAS1 THBS1 F12 NKD2 PLGRKT ASTL BAG2 TMEM98 LOC100687983 LOC119878767 TNP2 GSK3B RHBDD1 SERPINF2 SERPINE1 SUFU MYH9

GO term: regulation of protein processing
Any process that modulates the frequency, rate or extent of protein processing, a protein maturation process achieved by the cleavage of a peptide bond or bonds within a protein.
Identifier: GO:0070613
Synonyms: regulation of protein maturation by peptide bond cleavage
Parent terms: is a regulation of proteolysis; is a regulation of protein maturation
Regulates: regulates protein processing
Child terms with annotated genes: regulation of plasminogen activation (8); positive regulation of protein processing (13); negative regulation of protein processing (8); regulation of protein processing in phagocytic vesicle (1)
